# GO0004663 rab geranylgeranyltransferase activity

Organism: Mus musculus
Source: miEAA, miRWalk GO mature

microRNAs (1):
- mmu-miR-7b-5p
